# magnesium ion homeostasis

Organism: Dictyostelium discoideum
Source: Gene Ontology annotations
Aspect: biological process
Evidence codes: IBA biological aspect of ancestor; IEA electronic annotation

Any process involved in the maintenance of an internal steady state of magnesium ions within an organism or cell.

Genes annotated directly (1):
- DDB_G0279807 (hypothetical protein): involved in, IEA; IBA

Further genes annotated to more specific terms (3):
DDB_G0278047 DDB_G0286043 DDB_G0291384

Identifier: GO:0010960
Parent terms: is a monoatomic cation homeostasis; is a inorganic ion homeostasis
Child terms with annotated genes: intracellular magnesium ion homeostasis (3)
